Gene set: Granulocytic Sarcoma
Species: Homo sapiens
Database: Harmonizome dataset DisGeNET Gene-Disease Associations
Link: https://www.disgenet.org/browser/0/1/0/C0152276
Set type: disease
Association: gene-disease associations curated from genetic association studies
Measurement: genetic association by data aggregation from genome-wide association and other genetic association studies

Genes (28):
- FLT3 (fms related receptor tyrosine kinase 3)
- ANPEP (alanyl aminopeptidase, membrane)
- HLA-B (major histocompatibility complex, class I, B)
- SPN (sialophorin)
- PTPRC (protein tyrosine phosphatase receptor type C)
- CBFB (core-binding factor subunit beta)
- CALM3 (calmodulin 3)
- HOXC6 (homeobox C6)
- PICALM (phosphatidylinositol binding clathrin assembly protein)
- NCAM1 (neural cell adhesion molecule 1)
- MLLT10 (MLLT10 histone lysine methyltransferase DOT1L cofactor)
- CD99 (CD99 molecule (Xg blood group))
- DERL1 (derlin 1)
- JAK2 (Janus kinase 2)
- SNAP91 (synaptosome associated protein 91)
- KMT2A (lysine methyltransferase 2A)
- KIT (KIT proto-oncogene, receptor tyrosine kinase)
- MPO (myeloperoxidase)
- CALM1 (calmodulin 1)
- RUNX1 (RUNX family transcription factor 1)
- OGG1 (8-oxoguanine DNA glycosylase)
- NFE2 (nuclear factor, erythroid 2)
- NPM1 (nucleophosmin 1)
- HOXC5 (homeobox C5)
- CALM2 (calmodulin 2)
- CD33 (CD33 molecule)
- HOXC4 (homeobox C4)
- MYH11 (myosin heavy chain 11)
